Gene set: Abnormal Vertebral Artery Topology MP:0014001
Species: Mus musculus
Database: Enrichr library MGI Mammalian Phenotype Level 4 2024
Set type: genes associated with a phenotype
Resource: http://www.informatics.jax.org/

Genes (27):
- Mybphl (myosin binding protein H-like)
- Pdzk1 (PDZ domain containing 1)
- Cmip (c-Maf inducing protein)
- Chtop (chromatin target of PRMT1)
- Rala (Ras like proto-oncogene A)
- Slc5a7 (solute carrier family 5 (choline transporter), member 7)
- Polb (polymerase (DNA directed), beta)
- Coro1c (coronin, actin binding protein 1C)
- Capza2 (capping actin protein of muscle Z-line subunit alpha 2)
- Cert1 (ceramide transporter 1)
- Trim45 (tripartite motif-containing 45)
- Zmynd11 (zinc finger, MYND domain containing 11)
- Cog6 (component of oligomeric golgi complex 6)
- Adcy9 (adenylate cyclase 9)
- Col4a2 (collagen, type IV, alpha 2)
- Tent5c (terminal nucleotidyltransferase 5C)
- Crim1 (cysteine rich transmembrane BMP regulator 1)
- Npat (nuclear protein in the AT region)
- Tcf7l2 (transcription factor 7 like 2, T cell specific, HMG box)
- Cbx6 (chromobox 6)
- Setd5 (SET domain containing 5)
- Pth1r (parathyroid hormone 1 receptor)
- Nsun2 (NOL1/NOP2/Sun domain family member 2)
- Chst11 (carbohydrate sulfotransferase 11)
- Pierce1 (piercer of microtubule wall 1)
- Traf6 (TNF receptor-associated factor 6)
- Brd2 (bromodomain containing 2)
